Organism: Caenorhabditis elegans
Source: WormEnrichr library GO Biological Process AutoRIF Predicted zscore
Set type: genes predicted for the term from their co-expression with genes already linked to it

Genes (200):
nkb-3, vha-20, egl-15, fut-8, nlp-16, kola-2, mlc-1, ncr-1, vha-6, dsc-4, tyr-1, srap-1, ptr-13, ace-2, mca-2, inx-16, lim-9, rskn-2, hif-1, cpz-2, ges-1, F55H12.3, C45G7.13, tric-1B.1, nep-17,
ncx-2, math-26, ncx-1, Y47G6A.5, pcp-3, mth-1, scav-1, itx-1, F47G3.1, fshr-1, csq-1, ifb-1, klp-4, oac-46, pod-2, C14H10.3, ketn-1, ifb-2, F21D5.3, tyr-4, Y102A11A.3, pat-2, T02C5.1, sdha-1, mrp-1,
cpna-1, acl-7, spl-3, pamn-1, F56F10.1, F56D5.6, vha-5, pcp-1, got-1.2, bam-2, C34F6.10, gba-1, F46H5.7, hir-1, tyr-6, ptr-21, T12D8.9, Y32F6A.4, ptr-14, C14A4.12, alh-3, klf-1, cah-3, tre-4, C44H9.5,
ctsa-2, kcc-2, wdr-62, smp-2, acs-5, mct-4, hex-2, B0303.11, dct-6, del-6, gei-1, exc-15, pde-6, crim-1, pes-7, nep-22, F49E2.2, dnbp-1, maph-1.1, T23F2.2, ctsa-3.1, F13D2.1, kcc-1, fard-1, gon-2,
trak-1, C31H5.6, F07A11.4, mfsc-1, dpy-31, blmp-1, bar-1, nhr-5, nhr-97, srlf-32, let-805, camt-1, nrfl-1, T01E8.1, saeg-1, egl-44, F35B12.9, C18B2.5, strt-10, tre-3, dapk-1, pmp-4, tps-1, R07E3.1, C23H3.2,
nhr-14, tps-2, ifbp-1, ZC190.4, nep-2, F09B12.3, tdo-2, catp-7, dec-7, ampd-1, pgm-2, F32B5.6, pat-12, glt-1, K03A11.5, adah-1, nhx-8, C05D12.3, zmp-4, gcp-2.1, gon-1, F46G10.2, dlk-1, R09H10.5, kola-5,
haf-4, lfe-2, T21C9.6, Y15E3A.4, pan-1, ipla-7, Y54F10AM.8, adt-2, egl-8, haf-9, catp-1, Y38F2AR.12, mans-2, bcc-1, snf-3, zipt-2.1, slc-36.2, xdh-1, aagr-1, unk-1, fbl-1, K11D9.3, best-14, ceh-18, tep-1,
AC3.5, nhx-4, unc-82, gas-1, T08B1.1, pgp-3, T04B8.5, itr-1, ptr-8, acs-17, K02F3.2, acy-3, F41C3.2, Y43C5A.2, cest-26, plc-1, Y70G10A.3, bas-1, tax-6, F22E12.1, dhcr-24, kin-29, clh-1, sma-10, gtl-1

Gene set: cellular glucose homeostasis (GO:0001678)
